Organism: Arabidopsis thaliana
Source: Plant Cistrome DAP-seq (O'Malley et al. 2016) (part 2 of 2)
Assay: DAP-seq on PCR-amplified, unmethylated leaf genomic DNA
Peaks: 20802
Target rule: peak summit from 1,000 bp upstream to 200 bp downstream of the gene start

Genes with a peak near their start, continued:
AT4G15955, AT4G15970, AT4G16060, AT4G16150, AT4G16155, AT4G16230, AT4G16240, AT4G16260, AT4G16270, AT4G16410, AT4G16560, AT4G16580, AT4G16670, AT4G16745, AT4G16748, AT4G16750, AT4G16880, AT4G16900, AT4G16915, AT4G16930, AT4G17020, AT4G17080, AT4G17200, AT4G17240, AT4G17245,
AT4G17280, AT4G17350, AT4G17360, AT4G17370, AT4G17410, AT4G17453, AT4G17580, AT4G17585, AT4G17590, AT4G17612, AT4G17616, AT4G17680, AT4G17690, AT4G17720, AT4G17740, AT4G17760, AT4G17765, AT4G17940, AT4G17990, AT4G18205, AT4G18220, AT4G18250, AT4G18280, AT4G18282, AT4G18395,
AT4G18450, AT4G18650, AT4G18692, AT4G18820, AT4G18840, AT4G18975, AT4G19006, AT4G19010, AT4G19130, AT4G19150, AT4G19220, AT4G19380, AT4G19390, AT4G19430, AT4G19460, AT4G19670, AT4G19770, AT4G19860, AT4G19880, AT4G19970, AT4G19980, AT4G19985, AT4G20115, AT4G20190, AT4G20250,
AT4G20300, AT4G20690, AT4G20700, AT4G20770, AT4G20810, AT4G20830, AT4G20880, AT4G20920, AT4G21140, AT4G21240, AT4G21300, AT4G21650, AT4G21910, AT4G21970, AT4G22090, AT4G22160, AT4G22190, AT4G22217, AT4G22240, AT4G22285, AT4G22290, AT4G22305, AT4G22310, AT4G22350, AT4G22370,
AT4G22380, AT4G22390, AT4G22400, AT4G22460, AT4G22485, AT4G22505, AT4G22610, AT4G22620, AT4G22630, AT4G22635, AT4G22650, AT4G22730, AT4G22753, AT4G22800, AT4G22810, AT4G22820, AT4G22830, AT4G22860, AT4G23103, AT4G23330, AT4G23432, AT4G23493, AT4G23620, AT4G23680, AT4G23760,
AT4G23915, AT4G24140, AT4G24204, AT4G24290, AT4G24550, AT4G24750, AT4G24810, AT4G24840, AT4G24920, AT4G24973, AT4G25040, AT4G25070, AT4G25160, AT4G25225, AT4G25250, AT4G25400, AT4G25670, AT4G25672, AT4G25680, AT4G25740, AT4G25770, AT4G25780, AT4G25870, AT4G25920, AT4G25940,
AT4G25980, AT4G26095, AT4G26130, AT4G26190, AT4G26255, AT4G26340, AT4G26470, AT4G26480, AT4G26483, AT4G26550, AT4G26620, AT4G26670, AT4G26675, AT4G26680, AT4G26790, AT4G26910, AT4G26960, AT4G27190, AT4G27240, AT4G27510, AT4G27560, AT4G27590, AT4G27654, AT4G27680, AT4G27700,
AT4G27840, AT4G27852, AT4G27875, AT4G27880, AT4G27900, AT4G27930, AT4G27980, AT4G28085, AT4G28140, AT4G28150, AT4G28160, AT4G28180, AT4G28181, AT4G28300, AT4G28330, AT4G28397, AT4G28400, AT4G28550, AT4G28564, AT4G28570, AT4G28790, AT4G28800, AT4G28915, AT4G29100, AT4G29103,
AT4G29200, AT4G29240, AT4G29260, AT4G29270, AT4G29310, AT4G29390, AT4G29400, AT4G29410, AT4G29560, AT4G29570, AT4G29580, AT4G29590, AT4G29600, AT4G29700, AT4G29710, AT4G29735, AT4G29750, AT4G29780, AT4G29930, AT4G30010, AT4G30250, AT4G30400, AT4G30470, AT4G30540, AT4G30570,
AT4G30650, AT4G30660, AT4G30820, AT4G30872, AT4G31130, AT4G31140, AT4G31170, AT4G31310, AT4G31350, AT4G31360, AT4G31470, AT4G31480, AT4G31490, AT4G31520, AT4G31680, AT4G31740, AT4G31860, AT4G31875, AT4G31880, AT4G31980, AT4G31985, AT4G32060, AT4G32250, AT4G32272, AT4G32290,
AT4G32360, AT4G32380, AT4G32430, AT4G32440, AT4G32475, AT4G32630, AT4G32700, AT4G32765, AT4G32800, AT4G32860, AT4G32960, AT4G32970, AT4G32990, AT4G33040, AT4G33060, AT4G33145, AT4G33400, AT4G33560, AT4G33565, AT4G33770, AT4G33810, AT4G33860, AT4G33870, AT4G33945, AT4G33980,
AT4G34215, AT4G34220, AT4G34300, AT4G34380, AT4G34419, AT4G34550, AT4G34588, AT4G34950, AT4G35030, AT4G35263, AT4G35270, AT4G35670, AT4G35725, AT4G35730, AT4G35810, AT4G35940, AT4G35987, AT4G36090, AT4G36170, AT4G36190, AT4G36270, AT4G36370, AT4G36440, AT4G36470, AT4G36580,
AT4G36590, AT4G36600, AT4G36610, AT4G36635, AT4G36790, AT4G36840, AT4G36850, AT4G36945, AT4G36970, AT4G37180, AT4G37220, AT4G37225, AT4G37235, AT4G37240, AT4G37250, AT4G37295, AT4G37445, AT4G37510, AT4G37550, AT4G37700, AT4G37820, AT4G37860, AT4G37920, AT4G38060, AT4G38090,
AT4G38100, AT4G38200, AT4G38225, AT4G38280, AT4G38300, AT4G38401, AT4G38405, AT4G38410, AT4G38860, AT4G39040, AT4G39110, AT4G39140, AT4G39190, AT4G39200, AT4G39235, AT4G39300, AT4G39380, AT4G39404, AT4G39560, AT4G39610, AT4G39615, AT4G39675, AT4G39745, AT4G39750, AT4G39756,
AT4G39760, AT4G39795, AT4G39860, AT4G39870, AT4G39955, AT4G40011, AT4G40040, AT4G40042, AT4G40050, AT5G01030, AT5G01050, AT5G01200, AT5G01210, AT5G01230, AT5G01280, AT5G01365, AT5G01420, AT5G01430, AT5G01440, AT5G01542, AT5G01570, AT5G01590, AT5G01595, AT5G01610, AT5G01650,
AT5G01660, AT5G01700, AT5G01720, AT5G01732, AT5G01734, AT5G01760, AT5G01860, AT5G01870, AT5G01880, AT5G01881, AT5G02000, AT5G02050, AT5G02060, AT5G02160, AT5G02210, AT5G02330, AT5G02435, AT5G02440, AT5G02530, AT5G02640, AT5G02850, AT5G02940, AT5G02950, AT5G03130, AT5G03285,
AT5G03310, AT5G03350, AT5G03360, AT5G03406, AT5G03450, AT5G03668, AT5G03700, AT5G04160, AT5G04210, AT5G04267, AT5G04270, AT5G04347, AT5G04350, AT5G04390, AT5G04440, AT5G04480, AT5G04500, AT5G04690, AT5G04840, AT5G04885, AT5G05050, AT5G05350, AT5G05370, AT5G05400, AT5G05435,
AT5G05670, AT5G05720, AT5G05800, AT5G05830, AT5G05945, AT5G06050, AT5G06120, AT5G06165, AT5G06180, AT5G06190, AT5G06280, AT5G06450, AT5G06480, AT5G06560, AT5G06660, AT5G06670, AT5G06750, AT5G06755, AT5G06830, AT5G07040, AT5G07090, AT5G07135, AT5G07152, AT5G07310, AT5G07330,
AT5G07380, AT5G07400, AT5G07420, AT5G07490, AT5G07620, AT5G07650, AT5G07820, AT5G07940, AT5G07970, AT5G08010, AT5G08090, AT5G08180, AT5G08200, AT5G08240, AT5G08270, AT5G08300, AT5G08305, AT5G08390, AT5G08450, AT5G08460, AT5G08565, AT5G08600, AT5G08695, AT5G08720, AT5G08760,
AT5G09210, AT5G09270, AT5G09300, AT5G09380, AT5G09390, AT5G09430, AT5G09510, AT5G09560, AT5G09655, AT5G09720, AT5G09780, AT5G09876, AT5G09890, AT5G09940, AT5G10020, AT5G10070, AT5G10080, AT5G10120, AT5G10340, AT5G10580, AT5G10620, AT5G10690, AT5G10700, AT5G10710, AT5G10750,
AT5G10830, AT5G10946, AT5G10980, AT5G11010, AT5G11027, AT5G11130, AT5G11230, AT5G11280, AT5G11330, AT5G11340, AT5G11410, AT5G11720, AT5G11810, AT5G11840, AT5G11900, AT5G11910, AT5G11930, AT5G11990, AT5G12010, AT5G12043, AT5G12050, AT5G12460, AT5G12850, AT5G12880, AT5G12940,
AT5G13210, AT5G13590, AT5G13770, AT5G13890, AT5G13900, AT5G13917, AT5G13970, AT5G13980, AT5G14090, AT5G14280, AT5G14330, AT5G14410, AT5G14550, AT5G14880, AT5G14920, AT5G15040, AT5G15050, AT5G15260, AT5G15510, AT5G15520, AT5G15640, AT5G15690, AT5G15740, AT5G15802, AT5G15810,
AT5G15980, AT5G16040, AT5G16070, AT5G16210, AT5G16230, AT5G16285, AT5G16286, AT5G16360, AT5G16453, AT5G16460, AT5G16470, AT5G16486, AT5G16520, AT5G16650, AT5G16720, AT5G16810, AT5G16860, AT5G16870, AT5G16880, AT5G16920, AT5G17130, AT5G17190, AT5G17270, AT5G17470, AT5G17560,
AT5G17630, AT5G17760, AT5G17795, AT5G17980, AT5G18220, AT5G18255, AT5G18360, AT5G18430, AT5G18460, AT5G18470, AT5G18475, AT5G18550, AT5G18600, AT5G18610, AT5G18661, AT5G18730, AT5G18740, AT5G18840, AT5G18850, AT5G18950, AT5G19050, AT5G19095, AT5G19100, AT5G19340, AT5G19590,
AT5G19640, AT5G19680, AT5G19750, AT5G19760, AT5G19875, AT5G19930, AT5G19950, AT5G19960, AT5G19970, AT5G20190, AT5G20370, AT5G20700, AT5G20736, AT5G20740, AT5G20820, AT5G20940, AT5G20950, AT5G21070, AT5G21222, AT5G21900, AT5G21910, AT5G21960, AT5G22090, AT5G22270, AT5G22280,
AT5G22320, AT5G22460, AT5G22490, AT5G22555, AT5G22560, AT5G22620, AT5G22670, AT5G22720, AT5G22791, AT5G22840, AT5G23035, AT5G23155, AT5G23200, AT5G23330, AT5G23480, AT5G23700, AT5G23970, AT5G23989, AT5G24040, AT5G24070, AT5G24130, AT5G24190, AT5G24210, AT5G24352, AT5G24390,
AT5G24430, AT5G24490, AT5G24580, AT5G24593, AT5G24710, AT5G24760, AT5G25102, AT5G25240, AT5G25260, AT5G25265, AT5G25360, AT5G25550, AT5G25600, AT5G25770, AT5G25820, AT5G25870, AT5G25930, AT5G26060, AT5G26070, AT5G26080, AT5G26090, AT5G26100, AT5G26130, AT5G26150, AT5G26220,
AT5G26270, AT5G26280, AT5G26290, AT5G26617, AT5G26630, AT5G26670, AT5G26749, AT5G26805, AT5G26810, AT5G26960, AT5G26990, AT5G27170, AT5G27220, AT5G27240, AT5G27390, AT5G27400, AT5G27410, AT5G27730, AT5G27770, AT5G27810, AT5G27860, AT5G27880, AT5G27920, AT5G28010, AT5G28090,
AT5G28220, AT5G28465, AT5G28470, AT5G28730, AT5G28780, AT5G28781, AT5G28820, AT5G28821, AT5G29560, AT5G29624, AT5G30520, AT5G31412, AT5G32470, AT5G33406, AT5G33439, AT5G34780, AT5G35570, AT5G35688, AT5G35926, AT5G36002, AT5G36160, AT5G36930, AT5G36960, AT5G37210, AT5G37220,
AT5G37450, AT5G37460, AT5G37485, AT5G37490, AT5G37540, AT5G37760, AT5G37840, AT5G37870, AT5G37970, AT5G38010, AT5G38080, AT5G38170, AT5G38180, AT5G38212, AT5G38290, AT5G38310, AT5G38510, AT5G38520, AT5G38690, AT5G38820, AT5G38910, AT5G38960, AT5G39010, AT5G39220, AT5G39230,
AT5G39240, AT5G39450, AT5G39470, AT5G39560, AT5G39570, AT5G39785, AT5G39865, AT5G39870, AT5G39880, AT5G39895, AT5G39900, AT5G39910, AT5G39980, AT5G39990, AT5G40250, AT5G40348, AT5G40405, AT5G40490, AT5G40540, AT5G40600, AT5G40800, AT5G40810, AT5G41109, AT5G41280, AT5G41350,
AT5G41605, AT5G41620, AT5G41685, AT5G41740, AT5G41760, AT5G41900, AT5G42050, AT5G42110, AT5G42120, AT5G42140, AT5G42203, AT5G42210, AT5G42500, AT5G42504, AT5G42591, AT5G42680, AT5G42700, AT5G42760, AT5G42840, AT5G42860, AT5G43040, AT5G43066, AT5G43120, AT5G43140, AT5G43260,
AT5G43390, AT5G43440, AT5G43695, AT5G43720, AT5G43730, AT5G43770, AT5G43820, AT5G43822, AT5G43870, AT5G44090, AT5G44320, AT5G44330, AT5G44345, AT5G44390, AT5G44578, AT5G44580, AT5G44585, AT5G44600, AT5G44690, AT5G44760, AT5G44770, AT5G44950, AT5G44973, AT5G45060, AT5G45180,
AT5G45310, AT5G45410, AT5G45450, AT5G45469, AT5G45490, AT5G45670, AT5G45880, AT5G45920, AT5G45950, AT5G45960, AT5G46070, AT5G46260, AT5G46380, AT5G46390, AT5G46600, AT5G46720, AT5G46850, AT5G46877, AT5G46915, AT5G46920, AT5G46930, AT5G47070, AT5G47180, AT5G47229, AT5G47250,
AT5G47350, AT5G47550, AT5G47590, AT5G47635, AT5G47930, AT5G47980, AT5G48130, AT5G48175, AT5G48190, AT5G48320, AT5G48412, AT5G48430, AT5G48490, AT5G48650, AT5G48860, AT5G48900, AT5G49000, AT5G49060, AT5G49120, AT5G49130, AT5G49170, AT5G49390, AT5G49470, AT5G49665, AT5G49760,
AT5G49900, AT5G49920, AT5G50050, AT5G50220, AT5G50360, AT5G50361, AT5G50420, AT5G50860, AT5G50900, AT5G50910, AT5G51110, AT5G51195, AT5G51340, AT5G51410, AT5G51490, AT5G51530, AT5G51540, AT5G51570, AT5G51590, AT5G51780, AT5G51890, AT5G51950, AT5G51960, AT5G51980, AT5G52050,
AT5G52070, AT5G52180, AT5G52220, AT5G52280, AT5G52380, AT5G52390, AT5G52450, AT5G52740, AT5G52850, AT5G52990, AT5G53010, AT5G53045, AT5G53048, AT5G53070, AT5G53240, AT5G53260, AT5G53410, AT5G53490, AT5G53588, AT5G53590, AT5G53750, AT5G53820, AT5G53930, AT5G54020, AT5G54040,
AT5G54062, AT5G54067, AT5G54300, AT5G54460, AT5G54480, AT5G54531, AT5G54620, AT5G54700, AT5G54750, AT5G54830, AT5G54890, AT5G55055, AT5G55056, AT5G55060, AT5G55135, AT5G55180, AT5G55460, AT5G55507, AT5G55510, AT5G55550, AT5G55690, AT5G55770, AT5G55780, AT5G55855, AT5G55860,
AT5G55900, AT5G56100, AT5G56240, AT5G56370, AT5G56410, AT5G56420, AT5G56440, AT5G56480, AT5G56770, AT5G56790, AT5G56990, AT5G57070, AT5G57170, AT5G57340, AT5G57410, AT5G57535, AT5G57720, AT5G57730, AT5G57770, AT5G57815, AT5G58030, AT5G58100, AT5G58110, AT5G58412, AT5G58610,
AT5G58640, AT5G58660, AT5G58790, AT5G58930, AT5G58990, AT5G59000, AT5G59050, AT5G59250, AT5G59330, AT5G59385, AT5G59390, AT5G59660, AT5G59662, AT5G59670, AT5G59700, AT5G59732, AT5G59970, AT5G60010, AT5G60080, AT5G60130, AT5G60400, AT5G60460, AT5G60820, AT5G60945, AT5G60980,
AT5G61090, AT5G61170, AT5G61290, AT5G61300, AT5G61390, AT5G61400, AT5G61470, AT5G61560, AT5G61570, AT5G61610, AT5G61670, AT5G61750, AT5G61820, AT5G61830, AT5G61890, AT5G62200, AT5G62210, AT5G62280, AT5G62570, AT5G62576, AT5G62580, AT5G62610, AT5G62730, AT5G62865, AT5G62900,
AT5G62910, AT5G63040, AT5G63080, AT5G63085, AT5G63180, AT5G63190, AT5G63220, AT5G63270, AT5G63280, AT5G63350, AT5G63370, AT5G63380, AT5G63410, AT5G63520, AT5G63700, AT5G63740, AT5G63830, AT5G63905, AT5G64170, AT5G64180, AT5G64270, AT5G64380, AT5G64401, AT5G64460, AT5G64816,
AT5G64910, AT5G65005, AT5G65340, AT5G65380, AT5G65495, AT5G65530, AT5G65620, AT5G65660, AT5G65880, AT5G65980, AT5G66005, AT5G66010, AT5G66050, AT5G66053, AT5G66270, AT5G66420, AT5G66650, AT5G66675, AT5G66720, AT5G66816, AT5G66820, AT5G66960, AT5G67050, AT5G67090, AT5G67170,
AT5G67220, AT5G67290, AT5G67350, AT5G67488, AT5G67630, AT7SL-1, ATAN11, ATARCA, AtATG18a, ATB' BETA, ATBET12, ATBFRUCT1, AtCaN2, ATCHR12, ATCHX7, ATCOAE, ATCS, ATCSLA15, ATCSLB05, ATCSLC08, ATE1, ATE2F2, ATERDJ3A, ATFP8, ATG10,
ATGSTF13, ATH1, ATHB13, ATHSP22.0, ATHSRP54A, ATK2, AtkdsA1, ATL1F, ATL4H, ATLIG4, ATLP-1, ATM, ATM1, AtMYB103, ATOEP16-2, ATOEP16-4, ATPMEPCRB, ATPMEPCRD, AtRZ-1c, ATS1, ATSAC1B, ATSDI1, AtSPO22, ATTRX4, ATX1,
ATXRCC1, ATZW10, AUF1, AUG7, AVP1, AXR4, B70, BAG2, BAG3, BAG7, BAM1, BAM2, BAM4, BAN, BAS1, BB, BBD1, BBM, BBX13, bbx23, BBX31, BCA4, BCAT-1, BCAT3, BCCP2,
BCE2, BEL1, BES1, BET9, BETAG4, BGAL17, BGAL3, BGAL7, BGAL8, BGLU11, BGLU14, BGLU18, BGLU19, BGLU24, BGLU28, BGLU33, BGLU45, BGLU7, BGLU9, BHLH101, bHLH121, bHLH39, BIGYIN, BIK1, BIM1,
BIM3, BIP1, BKI1, BLH11, BLH2, BLH5, BLH8, BLOS2, BON2, BOR4, BPC3, BPC4, BRC1, BRCC36A, BRG2, BRIZ1, BRU6, BSK1, BSK11, BSK2, BSK3, BSK4, BSL2, BSL3, BT4,
BT5, BTR1L, BUBR1, BZIP34, BZS1, C2, CAF1b, CAM8, CAMBP25, Cand3, CARAB-AK-LYS, CARB, CaS, CASP2, CASP4, CASP5, CAT2, CAT3, CAT4, CAX1, CAX2, CAX3, CAX4, CB5-B, CBL1,
CBSX5, CCB3, CCH, CCR2, CCT, CCX4, CDC25, CDKD1;1, CDKD1;3, CDPK6, CDS1, CDS5, CDT1, CEP3, CER2, CER7, CERK1, CF9, CFM3B, CH1, CHAT, CHR18, CHR23, CHX19, CHX24,
CHX26, CHX27, CID10, CID4, CINV1, CIP1, CIPK13, CIPK8, CIPK9, CK1, CKX1, CKX3, CKX5, CLE2, CLE25, CLE26, CLE27, CLE40, CLE42, CLE45, CLE5, CLE6, CLE9, CLH1, CLH2,
CLP2, CLV1, CLV3, CML38, CMT2, CNGC12, CNGC15, CNGC17, CNGC18, CNX2, COG0212, COI1, COPT1, COPT2, COPT3, COPT6, COR413IM1, COR47, CPA, CPD, CPI1, CPK18, CPK6, CPK7, CPK9,
CPL1, CPN10, CPN60A, CPSRP54, CPT, cPT5, cPT8, cPT9, CRF2, CRF3, CRF4, CRF6, CRH1, CRK, CRK14, CRK27, CRK29, CRK32, CRK33, CRK34, CRK36, CRK37, CRK38, CRK5, CRK6,
CRLK1, CRR21, CRR22, CRR4, CRR42, CRR7, CRT1a, CSLA10, CSLB03, CSLB04, CSLB06, CSLE1, CSTF77, CSY1, CTF18, CTF2A, CTR1, CW9, CWINV2, CYCB3;1, CYCD1;1, CYCD3;2, CYCD5;1, CYCH;1, CYCP1;1,
CYCP2;1, CYCP3;2, CYCT1;3, CYP704A2, CYP705A12, CYP705A19, CYP705A24, CYP706A2, CYP706A6, CYP707A2, CYP708A1, CYP709B3, CYP711A1, CYP714A1, CYP716A1, CYP71A26, CYP71B17, CYP71B20, CYP71B21, CYP71B28, CYP71B29, CYP71B36, CYP71B4, CYP735A2, CYP76C2,
CYP77A6, CYP77A9, CYP78A10, CYP78A5, CYP78A7, CYP78A8, CYP79A3P, CYP79C1, CYP81D4, CYP81D5, CYP81G1, CYP82G1, CYP89A5, CYP90D1, CYP94C1, CYP94D1, CYP96A9, CYSB, CYSD2, D-CDES, DABB1, DAD1, DAR5, DAU1, DCL1,
DCL2, DCL3, DCP5, DDI1, DDL, DEG14, DELTA-TIP, DES-1-LIKE, DET2, DET3, DFL2, DFR, DHNAT1, DHNAT2, DIN4, DiT2.2, DJ1F, DLAH, DMP2, DMS11, DND1, DNF, dNK, DOF4.4, DOF6,
DOR, DOT2, DOT3, DPA, DPA4, DR4, DRB4, DREB19, DRL1, DRM3, DRNL, DRT112, DSPTP1, DTA4, DUO1, DWA1, DWF4, DXPS1, E1 ALPHA, E2F3, EB1a, EBF1, EBS, EBS1, EBS3,
ECA2, ECA4, ECS1, EDA1, EDA11, EDA3, EDA5, EEL, EER4, EID1, EIF2 ALPHA, EIF3G2, EIF4A1, EIF4E, EIR1, ELF4, ELF5A-1, ELF7, ELI3-1, ELI3-2, emb1027, EMB1241, emb1381, emb1427, emb1441,
EMB1674, emb1967, EMB2024, emb2204, EMB2369, EMB2423, EMB2453, emb2458, EMB2654, EMB2730, EMB2743, EMB2754, EMB2766, EMB2786, EMB2795, EMB3012, EMB3101, EMB3103, EMB3127, EMB3137, EMB3142, EMB3143, EMB3147, EMB506, EMB975,
EML4, EMS1, ENOC, ENODL16, ENODL22, ENODL4, ENP, EPR1, EPS1, ERD1, ERD10, ERD14, ERD15, ERF110, ERF2, ERF4, ERF5, ERF6, ERF71, ERL1, ESP, ETC1, ETP1, EXL4, EXO70E2,
EXO70F1, EXO70H3, EXPA1, EXPA10, EXPA12, EXPA16, EXPA20, EXPA6, EXPA7, EXPA9, EXT10, EXT3, EYA, F2KP, FAB1, FAC19, FAD2, FAP1, FAR1, FAR5, FAR8, FBA1, FBH3, FBH4, FBL17,
FBP, FBS3, FCLY, FDH, FDM4, FDM5, FEI2, FER1, FEZ, FH3, FIP1[V], FIP2, FKBP15-1, FLA12, FLA15, FLP, FLR1, FLS6, FOLK, FOLT1, FPS2, FQR1, FRI, FRO2, FRO5,
FRO8, FRS1, FRS10, FRS3, FRU, FSD1, FSD3, FT, FTM1, FTRA2, ftsh7, FTSH8, FTSZ2-1, FTSZ2-2, FUC1, FUS6, FUT10, FUT11, FUT3, FZR2, G-TMT, G2484-1, G3Pp1, G6PD6, GA2OX7,
GA2OX8, GA3OX3, GAD, GAD5, GAE2, GAE5, GAF1, GalAK, GALS1, GAMMA-ADAPTIN 1, GAPC1, GATA15, GATA17, GATA2, GATA26, GATA27, GATA29, GATL10, GATL3, GAUT15, GAUT2, GBF6, GC5, GCP2, GCR1,
GCS1, GDAP1, GDH1, GDI, GDPD2, GDU1, GEA6, GEM, GER2, GER3, GEX1, GFAT, GG1, GGPS3, GGPS4, GGPS6, GGT4, GH3.4, GH3.9, GH9A1, GH9A3, GH9B12, GH9B13, GH9B16, GH9B7,
GH9B9, GI, GID1C, GIL1, GIP1, GIS, GIS2, GK-1, GLA1, GLB1, GLC, GLDP2, GLIP3, GLK2, GLR2.3, GLR2.4, GLR2.8, GLR2.9, GLR3.5, GLTP1, GLTP2, GLX2-4, GLX2-5, GLYR1, GMD1,
GONST3, GONST4, GORK, GOS12, GPAT1, GPAT2, GPAT3, GPAT7, GPCR, GPP1, GPS1, GPT1, GPT2, GPX1, GPX7, GPX8, GR, GR-RBP2, GRF1, GRF11, GRF3, GRF8, GRF9, GRP16, GRP5,
GrxC5, GRXS13, GSO1, GSR2, GSTF2, GSTF9, GSTL2, GSTT2, GSTU12, GSTU14, GSTU16, GSTU20, GSTU22, GSTU26, GSTU3, GSTU6, GTE2, GTG2, GulLO1, GulLO3, GulLO4, GulLO6, H2AXA, HA11, HA4,
HA7, HAB1, HAC1, HAF01, HAF2, HAM1, HAP13, HAT2, HAT3, HAT3.1, HAT9, HB-1, HB-2, HB-3, HB-7, HB-8, HB2, HB21, HB22, HB24, HB33, HB4, HB40, HCC1, HCC2,
HCD1, HCEF1, HCF107, HCT, HDA05, HDA18, HDA3, HDA7, HDA9, HDG11, HDG3, HDG4, HDS, HEB1, HEMC, HEN4, HERK1, HESO1, HHP1, HHP2, HHP4, HIT1, HIT3, HK5, HKL3,
HLECRK, HMG, HMG1, HMGB3, Hop2, HOS15, HOS3-1, HOT5, HP6, HPL1, HPY2, HR3, HSBP, HSF1, HSF3, HSFA1D, HSFA1E, HSFA7A, HSFB4, HSK, HSP1, HSP17.6II, HSP21, HSP91, HTA8,
HUB2, HVA22K, HVT1, HYD1, HYH, HYR1, IAA10, IAA13, IAA14, IAA15, IAA2, IAA32, IAA34, ICR1, ICU2, IDH-V, IDH-VI, IDH1, IDL2, IDL5, IGMT2, ILA, ILL2, ILR1, IMD3,
IMPA-2, IMPA-7, INDH, IPK1, IPP2, IPT1, IPT3, IPT7, IPT8, IQD13, IQD20, iqd33, iqd8, IRT2, IRX12, IRX15-L, ISA1, ISU1, ITN1, IYO, J2, J8, JAC1, JAL34, JAZ3,
JMJ18, JR1, KAB1, KASI, KCO3, KCS19, KCS2, KCS3, KCS6, KCS8, KEA2, KEA4, KEA6, KIN2, KINESIN-13A, KIWI, KLCR1, KMS1, KNAT1, KNU, KUOX1, KUP10, KUP11, KUP7, La1,
LAC10, LACS1, LACS8, LAF3, LAG1, LAG13, LAP1, LAP2, LAP6, LARP1a, LARP6c, LAX2, LBD14, LBD15, LBD18, LBD2, LBD31, LBD33, LBD39, LCB1, LCD1, LCR12, LCR22, LCR29, LCR33,
LCR4, LCR51, LCR61, LCR67, LCR7, LCR75, LCR9, LCV1, LDA, LDL2, LEA, LEA14, LEA3, LECRKA4.1, LECRKA4.3, LEJ1, LEW3, LFY, LGO, LGT5, LHCA2, LHCA3, LHCB2.3, LHCB4.2, LHY,
LIG6, LIL3:1, LINC1, LKP2, LNG1, LNO1, LOG4, LON4, LOV1, LOX5, LOX6, LPP2, LPP4, LPPepsilon1, LpxD2, LpxK, LRR XI-23, LSD1, LSF2, LSH8, LSM1B, LSMT-L, LTP12, LTP2, LTPG2,
LUL2, LUP1, LUP2, LURE1.2, LZF1, MAC3A, MAC3B, MAC5C, MAF4, MAF5, MAKR1, MAKR2, MAN1, MAN2, MAN7, MAP1C, MAP1D, MAP65-8, MAP70-4, MAPKKK21, MAPKKK5, MAX2, MBD1, MBD3, MBD9,
MC4, MC6, MC8, MCA2, MCC1, MCT1, MCT2, MDH, MDHAR, MEB1, MEE18, MEE23, MEE29, MEE3, MEE31, MEE38, MEE39, MEE44, MEE60, MEE8, MEF19, MEF20, MEI1, MES1, MES18,
MES19, MES6, MET18, Mfl1, MGE1, MGH3, MGT5, MIM, MIND, MIPS1, MIPS3, MIR156d, MIR157d, MIR159a, MIR162a, MIR162b, MIR163, MIR166d, MIR167b, MIR169c, MIR169d, MIR169g, MIR169n, MIR172c, MIR2111a,
MIR319b, MIR319c, MIR391, MIR395a, MIR397a, MIR397b, MIR398b, MIR398c, MIR408, MIR426, MIR447a, MIR447c, MIR823, MIR827, MIR849, MIR857, MIR858a, MIR860, MIR862, MIR867, MIRO2, MIZ1, MKK10, MKK7, MKK8,
MLO11, MLP168, mMDH1, MNP, MNS3, MOM, MOS1, MOT1, MP, MPK12, MPK18, MPK2, MPK6, MPK7, MPPalpha, MRPL11, MSH3, MSI3, MSL3, MSL5, MSR2, MSRB7, MSRB8, mtACP2, MTHFR2,
MTM1, MTM2, MTO1, MTPA1, MURE, MVD1, MYB117, MYB12, MYB120, MYB121, MYB15, MYB17, MYB2, MYB22, MYB28, MYB29, MYB3, MYB48, MYB50, MYB53, MYB65, MYB69, MYB70, MYB72, MYB73,
MYB78, MYB79, MYB80, MYB82, MYB85, MYB86, MYB96, MYBC1, MYBL2, MYC2, MYC3, NAC007, NAC015, NAC023, NAC038, NAC052, NAC060, NAC061, NAC070, NAC074, NAC090, NAC095, NAC103, NACA2, NADK1,
NADK3, NADP-ME1, NADP-ME4, NAGK, NAGS1, NAM, NAMT1, NAP1;4, NAT7, NCED3, NDB3, NdhM, NdhN, NDR1, NDT1, NDT2, NEDD1, NEK5, NET2B, NF-YA10, NF-YA2, NF-YA9, NF-YB12, NF-YB13, NF-YB4,
NF-YB6, NF-YC11, NF-YC5, NF-YC6, NFD2, NFD6, NFU1, NHL8, NHO1, NHX1, NHX4, NHX6, NHX8, NIC2, NINJA, NIT1, NIT3, NLP1, nMAT1, NOP10, NP2, NPC4, NPGR2, NPL41, NPQ4,
NRAMP3, NRAMP4, NRAMP6, NRPB1, NRPB10, NRPB7, NRPB8B, NRPB9B, NRT2.2, NRT2.3, NRT2.6, NRT2.7, NS1, NSP5, NTMC2T2.1, NTMC2T6.1, NTRC, NUC-L1, NUDT16, NUDT22, NUDT24, NUDT3, NUDT6, NUDT8, NUDT9,
NUDX15, NUDX26, NUFIP, NUP1, OBP4, OCP3, OCT1, OEP37, OFP1, OFP10, OFP14, OFP16, OMT1, OPS, OPT6, OSB4, OSH1, OSM34, OTP43, OTP70, OTP81, OXA1L, OXS2, P1R1, P1R3,
p24beta2, P4H13, PA200, PAA2, PAB6, PAD1, PAD4, PAE2, PAF2, PAL1, PAM68, PAP10, PAP2, PAP23, PAR1, PARP1, PARVUS, PAS1, PAS2, PBC2, PBE1, PBRP, PBS2, PBS3, PC1,
PCB2, PCK2, PCN, PDE135, PDE247, PDE312, PDE345, PDF1.2b, PDF1B, PDF2, PDIL1-4, PDK1, PDLP3, PEPKR1, PERK3, PEX11C, PEX19-2, PEX6, PEX7, PFD5, PFK3, PFK5, PFS2, PGGT-I, PGM,
PGM2, PGP10, PGPS2, PGSIP6, PGSIP7, PGY1, PHE1, PHI-1, PHOS34, PHOT2, Phox4, PHP, PHR2, PHS1, PHT1;3, PHT3;3, PHYB, PI, PI-4KBETA1, PI4K GAMMA 4, PID, PID2, PIF3, PIL2, PIL5,
PIN6, PIN7, PIP1A, PIP3, PIR121, PIRL1, PIRL5, PIRL6, PIRL8, PKS2, PKS4, PLA-I{gamma}1, PLDALPHA1, PLDP2, PLIM2a, PLIM2b, PLL4, PLP3b, PLP4, PLP9, PLS, PLT2, PMAT1, PMDH1, PME3,
PME5, PMH1, PMP, PNG1, POK, POL, POLA2, Pol{lambda}, POR C, PP2-A13, PP2-A2, PP2-A3, PP2-A7, PP2-B11, PPa3, PPa6, PPC2, PPC3, PPME1, PPOX, PPR596, PR-1-LIKE, PR4, PR5K, PRA1.B2,
PRA1.E, PRAF1, PRF5, PRHA, PRIN2, PRK4, PRK5, PRMT1A, PRORP2, PRP39, PRP40C, PRPL35, PRS, PRSL1, PRXCA, PRXR1, PSAD-2, PSAH2, PSAO, PSB29, PSBO2, PSBQ-2, PSBW, PSP, PSY1,
PTAC12, PTF1, PUB23, PUB39, PUB45, PUM11, PUM12, PUM15, PUM17, PUM22, PUM3, PUM9, PUP15, PUP17, PUP19, PUP2, PUP5, PUP6, PUR4, PUT1, PUT2, PUT4, PUT5, PUX4, PWD,
PWP2, PXY, PYL10, PYL3, PYL7, PYR1, PYRB, QKY, QUL2, QWRF8, RAB18, RAB7A, RABA1d, RABA1g, RABA2c, RABA4C, RABG3A, RABG3E, RABH1a, RABH1e, RAC3, RAD4, RAD51C, RAD9, RALF23,
RALFL19, RALFL2, RALFL21, RALFL28, RALFL3, RAN3, RAP2.1, RAPTOR1, RAPTOR2, RARE1, RAV2, RBE, RBL10, RBL2, RBP47A, RBP47C, RBP47C', RCAR1, RCAR3, RCI3, RCK, RD19, RD20, RD26, RDR1,
REM1, RFO1, RGA1, RGE1, RGF3, RGLG3, RGP2, RGTA2, RGXT3, RH1, RH36, RH39, RHA1B, RHD2, RHL41, RHS12, RHS8, RIN4, RK2, RKD2, RKD3, RL3, RLF, RLK902, RLM1,
RLP12, RLP13, RLP21, RLP22, RLP32, RLP36, RLP41, RLP43, RLP56, RLP57, ROC1, ROP9, ROPGEF1, ROPGEF10, ROPGEF14, ROPGEF8, ROPGEF9, ROS3, ROS4, ROXY1, RP1, RPA32B, RPA70D, RPF2, RPF3,
RPK1, RPL10B, RPL9, RPN10, RPN12b, RPP4, RPS1, RPS10, RPS11-BETA, RPS19, RPS2, RPS5, RPT2, RPT2b, RPT4A, RPT6A, RR1, RR16, RR2, RRF, RRP4, RRS1, RRTF1, RS31, RS40,
RSH2, RSH4, RSL1, RST1, RSW3, RSY3, RTFL11, RTFL6, RUG2, RUS5, RWA1, RXF26, SAC9, SAD1, SAG12, SAG18, SAG29, SAL1, SAMC1, SAP18, SAUR36, SBE2.2, SBP1, SBT4.12, SBT4.13,
SCAB1, SCE1, SCI1, SCL14, SCL21, SCL30, SCL33, scpl16, scpl25, scpl31, SCPL43, SCPL51, SCPL7, SCR, SCRL13, SCRL15, SCRL26, SDC, SDD1, SDG11, SDG14, SDG16, SDG29, SDG4, SDH3-1,
SDHAF2, SDN1, SDR2, SEC5A, SEC61 BETA, SECE1, SEN1, SEP1, SEP2, SEP3, SFR2, SGP2, SHA, SHA1, SHM1, SHN1, SHN2, SHN3, SHV3, SHW1, SHY2, SIB1, SIC, SIEL, SIG4,
SIP4, SIRB, SIS, SK 11, SK15, SK42, SKdZeta, SKIP, SKIP16, SKIP6, SKL2, SKP2B, SKS1, sks12, sks14, sks16, SKS2, sks5, SKS6, sks8, SLAH1, SLAH2, SLAH3, SLD5, SLK2,
SLOMO, SLY1, SMB, SMC6A, SMG7, SMO2-2, SMP1, SMT3, SMZ, SNAP30, SNL2, SNRK2.2, SNRK2.7, SNZ, SOM, SOS1, SOS4, SOT12, SOT18, SP1L3, SP1L4, SP1L5, SPA4, SPC98, SPDS2,
SPH1, SPL11, SPL9, SPPA, SPPL1, SPPL4, SPPL5, SPX1, SQD2, SQS1, SR1, SR45a, SRF8, SRS2, SRT2, SS2, SS3, SSL4, ST4B, STL2P, STM, STN7, STOMAGEN, STP6, STR18,
STS, STT3A, STY2, STZ, SUC6, SUC9, SUMO2, SUMO5, SUP, SUS6, SUT4, SUVH1, SUVH7, SUVR4, SVR1, SVR7, SWAP70, SWC2, SWEET10, SWEET14, SWEET2, SWEET7, SWI2, SWP, SYN1,
SYN2, SYN4, SYP72, SYTB, SYTC, SYTD, TAAC, TADA, TAF11b, TAF15b, TAF4, TAF4B, TAF6B, TAF7, TAG1, TAR2, TAS1A, TASIR-ARF, TAT3, TBL1, TBL13, TBL16, TBL22, TBL23, TBL25,
TBL27, TBL30, TBL33, TBL37, TBL4, TCP12, TCP14, TCP24, TCP5, TCP9, TDX, TED4, TED6, TEJ, TEL1, TEM1, TES, TET15, TET16, TET7, TET9, TFIIIA, TGA10, TGG3, TGH,
TH9, THA1, THIC, THO2, THO5, THO7, Tic20-II, TIC55-II, TIFY8, TIM23-3, TIM8, TINY2, TIP, TIP2;2, TIP4;1, TK1b, TKL, TLL1, TLP7, TLP9, TMAC2, TMO6, TMT2, tny, TO2,
TOC132, TOC33, TOC75-I, TOM20-2, TOM2B, TOM40, TOM7-2, TOP1BETA, TPD1, TPK4, TPP2, TPR1, TPR14, TPR2, TPR5, TPR9, TPS04, TPS11, TPS14, TPS7, TPS8, TRM12, TRM13, TRM19, TRM31,
TRM34, TRX z, TRXF1, TSA1, TSC10B, TSD2, TSF, TT12, TT2, TT7, TT8, TTA1, TTL1, TTL3, TTR1, TUA4, TUB3, TUB4, TUB6, TUB8, TWD1, TXR1, TY1, ty2, TZP,
U3D, U60.2F, UAP56a, UBA 2, UBC16, UBC18, UBC22, UBC28, UBC35, UBC37, UBP13, UBP14, UBP1A, UBP27, UCH3, UCP3, UGT71B1, UGT71C2, UGT71C4, UGT72E1, UGT73B3, UGT74F2, UGT76C2, UGT78D1, UGT78D2,
UGT78D3, UGT84A1, ULP1D, ULT1, UMAMIT13, UMAMIT15, UMAMIT19, UMAMIT24, UMAMIT32, UMAMIT37, UMAMIT4, UMAMIT40, UMAMIT47, UNE11, UNE12, UNE2, UNE7, UPF3, UPL6, UREG, URO, UTR1, UVR3, VAG2, VAL3,
VAMP725, VAT1, VEL2, VHA-A, VHA-A3, VHP2;2, VIM1, VIN3, VIP1, VIP2, VLN5, VND1, VND7, VPS15, VPS20.1, VPS24.1, VPS37-1, VSP1, VTE5, VTI13, WAKL10, WAKL2, WIH1, WIH2, WIN2,
WIP1, WIP2, WIP4, WIP5, WLIM1, WNK10, WNK2, WOX1, WOX2, WRKY12, WRKY18, WRKY22, WRKY24, WRKY31, WRKY4, WRKY41, WRKY42, WRKY6, WRKY61, WRKY62, WRKY67, WRKY71, WRKY72, XBAT31, XERICO,
XI-I, XIH, XIP1, XPL1, XRN3, XTH10, XTH14, XTH2, XTH25, XTH31, XTH9, XXT5, XYLT, Y14, YAB3, YLS2, YSL2, YSL3, YSL4, YUC10, YUC11, YUC4, YUC8, YUC9, ZAC,
ZAT7, ZFHD1, ZFN2, ZFP11, ZIF1, ZIP10, ZIP11, ZIP2, ZIP4, ZIP5, ZIP6, ZIP7, ZPR1, ZW18, ZW2, ZW9, ZYP1b

Regulon: SPL9 binding targets
Family: SBP
Product: squamosa promoter binding protein-like 9
GEO sample: GSM1925638
